Organism: Homo sapiens
Source: DSigDB
Evidence: approved drug, PubChem bioassay activity

Targets (13):
- CA1 (carbonic anhydrase 1): Kd 10.0 uM
- CA12 (carbonic anhydrase 12): Ki 0.01 uM; Kd 1.4 uM
- CA13 (carbonic anhydrase 13): Kd 0.1 uM; Kd 0.2 uM
- CA14 (carbonic anhydrase 14): Ki 4.95 uM
- CA2 (carbonic anhydrase 2): Kd 0.2 uM; Kd 0.3 uM; Ki 2.52 uM
- CA4 (carbonic anhydrase 4): Ki 0.213 uM
- CA5A (carbonic anhydrase 5A): Ki 0.89 uM
- CA5B (carbonic anhydrase 5B): Ki 0.274 uM
- CA6 (carbonic anhydrase 6): Kd 0.25 uM; Ki 1.606 uM
- CA7 (carbonic anhydrase 7): Ki 0.00023 uM; Kd 0.3 uM; Kd 1.8 uM
- CA9 (carbonic anhydrase 9): Ki 0.036 uM
- SIX1 (SIX homeobox 1)
- SLC12A3 (solute carrier family 12 member 3)

Compound: indapamide
